Set: Baclofen
Species: Homo sapiens
Database: Enrichr library IDG Drug Targets 2022
Set type: protein targets of a drug or compound
Resource: https://drugcentral.org/

Genes (19):
ADORA3, GABBR1, GABBR2, GABRA1, GABRA2, GABRA3, GABRA4, GABRA5, GABRA6, GABRB1, GABRB2, GABRB3, GABRD, GABRE, GABRG1, GABRG2, GABRG3, GABRP, GABRQ
